# VESTAR (VEGFC mRNA stability associated lncRNA)

Organism: Homo sapiens
Source: LncTarD

Positively regulated targets (1):
- ELAVL1 (ELAV like RNA binding protein 1): Esophagus squamous cell carcinoma, prognosis(-); Esophagus squamous cell carcinoma, interact with protein, prognosis(-); PMID 33771898
